Organism: Homo sapiens
Source: miEAA, GO Annotations indirect mature

microRNAs (15):
- hsa-miR-1-3p
- hsa-miR-124-3p
- hsa-miR-148a-3p
- hsa-miR-152-3p
- hsa-miR-16-5p
- hsa-miR-181a-5p
- hsa-miR-186-5p
- hsa-miR-206
- hsa-miR-218-5p
- hsa-miR-26a-5p
- hsa-miR-320a-3p
- hsa-miR-335-5p
- hsa-miR-338-3p
- hsa-miR-338-5p
- hsa-miR-9-5p

microRNA set: basal dendrite development (GO:0150018)
